DisGeNET Gene-Disease Associations
Organism: Homo sapiens
Source: Harmonizome
Gene-disease associations sourced from curated repositories, GWAS catalogues, animal models and the scientific literature

## Chronic Irritative Conjunctivitis
Genes: PLG, TP63

## Laryngeal Amyloidosis
Genes: APOA1

## Glandular Tularemia
A tularemia that results_in swelling of regional lymph glands. (Human Disease Ontology, DOID_0050382)
Genes: TNF

## Hypercholesterolemia Due To Cholesterol 7Alpha-Hydroxylase Deficiency
Genes: CYP7A1

## Mgmt-Unmethylated Glioblastoma
Genes: MGMT

## Dissection Of Iliac Artery
Genes: COL3A1

## Disorder Of Vitamin B12
Genes: MMAA, MMACHC

## Progressive Cavitating Leukoencephalopathy
Genes: NDUFS1

## Perinatal Jaundice
Genes: UGT1A1

## Spinal Cord Degeneration
a retrogressive impairment of function or destruction of the spinal cord (Mammalian Phenotype Ontology, MP_0012712)
Genes: ZBTB11

## Neurovascular Conflict
Genes: CRLF1, MVD

## Congenital Premature Fusion
Genes: DMP1, FGF13, FGF2, FGFR2, KRAS, NELL1

## Fibrinolytic Disorder
Genes: PLG

## Infectious Pleural Effusion
Genes: CRP

## Holoprosencephaly, Ectrodactyly, And Bilateral Cleft Lip-Palate
Genes: FGFR1

## Prostate Acinar Adenocarcinoma
Genes: AR, CD274, FOLH1, NRP2

## Chromosome 22Q11.2 Microduplication Syndrome
Genes: TBX1

## Subchondral Cysts
Genes: HLA-DRB1, PCYT1A, TNF

## Adipsic Diabetes Insipidus
Genes: AVP

## Renal Pelvis Squamous Cell Carcinoma
Genes: SMUG1

## Junctional Split
The formation of bullae (blisters) with cleavage in the lamina lucida layer of the skin. (Human Phenotype Ontology, HP_0003341)
Genes: ITGA6, ITGB4, LAMA3, LAMB3, LAMC2, PLEC

## Nonprogressive Encephalopathy
Genes: KYNU

## Decidual Endometritis
Genes: CBR1, HPGD, IL1RN, IL4, PTGS2, TLR2

## Siderius X-Linked Mental Retardation Syndrome
Genes: FAM120C, PHF8, WNK3

## Radiation-Induced Liver Disease
Genes: CXCR4, TLR4

## Child Malnutrition
Genes: IL6, PON1, SGCG

## Hard Drusen
Genes: AMD1, APOE, MMP2

## Reye-Like Syndrome
Genes: ACADM, HADHA

## Fibroma Of Tendon Sheath
Genes: MYH9, USP6

## Fusion-Negative Rhabdomyosarcoma
Genes: FOXO1, PAX7

